# regulation of chromosome segregation

Organism: Sus scrofa
Source: Gene Ontology annotations
Aspect: biological process
Evidence codes: IEA electronic annotation; ISS sequence or structural similarity

Any process that modulates the frequency, rate or extent of chromosome segregation, the process in which genetic material, in the form of chromosomes, is organized and then physically separated and apportioned to two or more sets.

Genes annotated directly (1):
- PPP2R2A (protein phosphatase 2 regulatory subunit Balpha): involved in, ISS

Genes annotated directly: involved in, IEA (5):
- KIF2B (kinesin family member 2B)
- KIF2C (kinesin family member 2C)
- BUB1 (BUB1 mitotic checkpoint serine/threonine kinase)
- PUM1 (pumilio RNA binding family member 1)
- PUM2 (pumilio RNA binding family member 2)

Further genes annotated to more specific terms (74):
ANAPC1, ANAPC11, ANAPC15, ANAPC4, ANAPC5, ANAPC7, ATM, AURKB, BECN1, BIRC5, BUB1B, BUB3, C9orf78, CDC16, CDC20, CDC23, CDC6, CDK1, CDK5RAP2, CENPE, CHFR, CUL3, DYNC1LI1, FBXO5, GEN1,
HASPIN, HECW2, HORMAD1, IHO1, IK, KAT2B, KAT5, KLHL22, LOC100520426, LOC100625764, LOC100626661, LOC100739557, LOC102165761, LOC110255302, LOC110255326, MAD1L1, MAD2L1, MAD2L1BP, MAPK15, MOS, NCAPG2, NDC80, NEK6, NSMCE2, NUMA1,
PLK1, PLSCR1, PRODH2, PRP4K, RAD21, RB1, RMI2, SIRT2, SKA1, SKA3, SMC2, SMC4, SMC6, SPDL1, TEX14, TRIP13, TTK, UBE2C, USP44, XRCC3, ZNF207, ZW10, ZWILCH, ZWINT

Identifier: GO:0051983
Parent terms: is a regulation of cell cycle process
Regulates: regulates chromosome segregation
Child terms with annotated genes: regulation of sister chromatid segregation (66); positive regulation of chromosome segregation (16); negative regulation of chromosome segregation (25); regulation of homologous chromosome segregation (3); regulation of chromosome separation (56)
